Organism: Rattus norvegicus
Source: Alliance of Genome Resources disease annotations
Evidence codes: IEA electronic annotation

Associated genes (1):
- Inpp4a (inositol polyphosphate-4-phosphatase type I A): implicated via orthology, IEA based on INPP4A (Hsa)

Disease: neurodevelopmental disorder with growth impairment, quadriparesis, and poor or absent speech
An autosomal recessive intellectual developmental disorder characterized by global developmental delay, delayed walking or inability to walk, moderate to profoundly impaired intellectual development with poor or absent speech, and poor overall growth, often with microcephaly that has material basis in homozygous mutation in the INPP4A gene gene on chromosome 2q11.
Identifier: DOID:0070811
Synonyms: NEDGQS
Parent terms: is a autosomal recessive intellectual developmental disorder; is a speech disorder
